positive regulation of brown fat cell differentiation
Homo sapiens, miEAA, miRPathDB GO Biological process mature

microRNAs (4):
hsa-miR-101-3p, hsa-miR-143-3p, hsa-miR-144-3p, hsa-miR-19a-3p
